# haltere development

Organism: Drosophila melanogaster
Source: Gene Ontology annotations
Aspect: biological process
Evidence codes: IGI genetic interaction; IMP mutant phenotype

The process whose specific outcome is the progression of the haltere over time, from its formation to the mature structure. The haltere is the club-shaped 'balancers' found on each side of the metathorax among the true flies (Diptera). They are the much-modified hind wings.

Genes annotated directly (11):
- Alh (Alhambra): involved in, IGI with Ubx PMID:16815386
- aos (argos): involved in, IGI with Egfr PMID:16815386; IGI with Ubx PMID:16815386
- drl (derailed): involved in, IGI with Ubx PMID:16815386
- Egfr (Epidermal growth factor receptor): involved in, IMP PMID:16815386
- Socs36E (Suppressor of cytokine signaling at 36E): involved in, IMP PMID:12101419
- Syx1A (Syntaxin 1A): involved in, IGI with Ubx PMID:16815386
- trx (trithorax): involved in, IGI with Nup98-96 PMID:25310983
- Ubx (Ultrabithorax): involved in, IMP PMID:10433837; IMP PMID:16414040; IMP PMID:16815386
- vg (vestigial): involved in, IMP PMID:16815386
- vn (vein): involved in, IMP PMID:16815386
- wds (will die slowly): involved in, IGI with Nup98-96 PMID:25310983; IMP PMID:25310983

Further genes annotated to more specific terms (2):
ap hth

Identifier: GO:0007482
Parent terms: is a imaginal disc-derived appendage development; part of haltere disc development
Child terms with annotated genes: haltere morphogenesis (2)
